# embryonic eye morphogenesis

Organism: Homo sapiens
Source: Harmonizome dataset GO Biological Process Annotations 2015
Set type: biological process

The process occurring in the embryo by which the anatomical structures of the post-embryonic eye are generated and organized. (Gene Ontology, GO_0048048)

Genes (20):
ALDH1A3, AXIN1, BMP7, FOXF2, FOXL2, HIPK1, HIPK2, IHH, KDM2B, LRP5, LRP6, PAX6, RARB, RARG, SP1, SP3, TBX2, TH, VAX2, ZEB1

Link: http://amigo.geneontology.org/amigo/term/GO:0048048
